Organism: Drosophila melanogaster
Source: Gene Ontology annotations
Aspect: cellular component
Evidence codes: IBA biological aspect of ancestor; IC inferred by curator; IDA direct assay; IEA electronic annotation; ISM sequence model; ISS sequence or structural similarity; TAS traceable author statement

Genes annotated directly (123):
- Cpr76Ba (Cuticular protein 76Ba): located in, IEA; ISM PMID:17628275
- Cpr64Aa (Cuticular protein 64Aa): located in, IEA; ISM PMID:17628275
- verm (vermiform): located in, IDA PMID:16431371; IDA PMID:22544743; IDA PMID:25737451
- Cpr64Ad (Cuticular protein 64Ad): located in, IEA; ISM PMID:17628275
- Cpr49Ad (Cuticular protein 49Ad): located in, IEA; ISM PMID:17628275
- Cpr65Ea (Cuticular protein 65Ea): located in, IEA; ISM PMID:17628275
- Cpr92F (Cuticular protein 92F): located in, IEA; ISM PMID:17628275
- Lcp4 (Larval cuticle protein 4): located in, IDA PMID:101231; IEA; ISM PMID:17628275
- Cpr12A (Cuticular protein 12A): located in, IEA; ISM PMID:17628275
- Cpr76Bb (Cuticular protein 76Bb): located in, IEA; ISM PMID:17628275
- Lcp3 (Larval cuticle protein 3): located in, IDA PMID:101231; IDA PMID:6168386; IEA; ISM PMID:17628275
- Lcp1 (Larval cuticle protein 1): located in, IDA PMID:101231; IDA PMID:6168386; IEA; ISM PMID:17628275
- Cpr66D (Cuticular protein 66D): located in, IEA; ISM PMID:17628275
- Cpr5C (Cuticular protein 5C): located in, IEA; ISM PMID:17628275
- Cpr67B (Cuticular protein 67B): located in, IEA; ISM PMID:17628275
- Edg78E (Ecdysone-dependent gene 78E): located in, IEA; ISM PMID:17628275
- resilin (resilin): located in, IEA; ISM PMID:17628275
- obst-E (obstructor-E): located in, IDA PMID:28076349
- TwdlH (TweedleH): is active in, IBA | located in, IDA PMID:17075064
- Pcp (Pupal cuticle protein): located in, IEA; ISM PMID:17628275
- Cpr49Aa (Cuticular protein 49Aa): located in, IEA; ISM PMID:17628275
- TwdlD (TweedleD): is active in, IBA | located in, IDA PMID:17075064
- Cpr47Ec (Cuticular protein 47Ec): located in, IEA; ISM PMID:17628275
- Lcp65Ac (Lcp65Ac): located in, IEA; ISM PMID:17628275
- Edg84A (Ecdysone-dependent gene 84A): located in, IEA; ISM PMID:17628275
- CG34462 (uncharacterized protein): located in, IEA; ISM PMID:17628275
- Cpr62Ba (Cuticular protein 62Ba): located in, IEA; ISM PMID:17628275
- Lcp65Af (Lcp65Af): located in, IEA; ISM PMID:17628275
- Cpr72Ec (Cuticular protein 72Ec): located in, IEA; ISM PMID:17628275
- Cpr62Bb (Cuticular protein 62Bb): located in, IEA; ISM PMID:17628275
- dsx-c73A (doublesex cognate 73A): located in, IDA PMID:18351665
- Cpr47Ed (Cuticular protein 47Ed): located in, IEA; ISM PMID:17628275
- Lcp65Aa (Lcp65Aa): located in, IEA; ISM PMID:17628275
- Cpr56F (Cuticular protein 56F): located in, IEA; ISM PMID:17628275
- Cpr78Cb (Cuticular protein 78Cb): located in, IEA; ISM PMID:17628275
- Cpr73D (Cuticular protein 73D): located in, IEA; ISM PMID:17628275
- Ccp84Ae (Ccp84Ae): located in, IEA; ISM PMID:17628275
- Cpr78Ca (Cuticular protein 78Ca): located in, IEA; ISM PMID:17628275
- Cpr65Ec (Cuticular protein 65Ec): located in, IEA; ISM PMID:17628275
- Vajk3 (Vajk3): located in, ISS PMID:28633893
- Peritrophin-15a (Peritrophin-15a): located in, ISS PMID:11278497
- Cpr50Ca (Cuticular protein 50Ca): located in, IEA; ISM PMID:17628275
- Cpr67Fa1 (Cuticular protein 67Fa1): located in, IEA; ISM PMID:17628275
- Cpr97Eb (Cuticular protein 97Eb): located in, IEA; ISM PMID:17628275
- Cpr35B (Cuticular protein 35B): located in, IEA; ISM PMID:17628275
- Cpr49Ab (Cuticular protein 49Ab): located in, IEA; ISM PMID:17628275
- knk (knickkopf): located in, IDA PMID:16339194; IDA PMID:22544743; IDA PMID:25737451
- Lcp2 (Larval cuticle protein 2): located in, IDA PMID:101231; IDA PMID:6168386; IEA; ISM PMID:17628275
- yellow-h (yellow-h): located in, IC PMID:34388859
- Lcp9 (Larval cuticle protein 9): located in, IEA; ISM PMID:17628275
- Cpr47Ef (Cuticular protein 47Ef): located in, IEA; ISM PMID:17628275
- Cpr65Ay (Cuticular protein 65Ay): located in, IEA; ISM PMID:17628275
- Vajk2 (Vajk2): located in, ISS PMID:28633893
- Cpr65Az (Cuticular protein 65Az): located in, IEA; ISM PMID:17628275
- Cpr31A (Cuticular protein 31A): located in, IEA; ISM PMID:17628275
- Cpr64Ab (Cuticular protein 64Ab): located in, IEA; ISM PMID:17628275
- Cpr51A (Cuticular protein 51A): located in, IEA; ISM PMID:17628275
- Cpr49Ag (Cuticular protein 49Ag): located in, IEA; ISM PMID:17628275
- Cpr65Aw (Cuticular protein 65Aw): located in, IEA; ISM PMID:17628275
- TwdlF (TweedleF): is active in, IBA | located in, IDA PMID:17075064
- Cpr49Ae (Cuticular protein 49Ae): located in, IEA; ISM PMID:17628275
- Cpr47Eg (Cuticular protein 47Eg): located in, IEA; ISM PMID:17628275
- Lcp65Ab1 (Lcp65Ab1): located in, IDA PMID:101231; IDA PMID:9654737; IEA; ISM PMID:17628275
- Cpr49Ah (Cuticular protein 49Ah): located in, IEA; ISM PMID:17628275
- Ccp84Ab (Ccp84Ab): located in, IEA; ISM PMID:17628275
- y (yellow): located in, IDA PMID:21138977
- Cpr67Fa2 (Cuticular protein 67Fa2): located in, IEA; ISM PMID:17628275
- Cpr66Cb (Cuticular protein 66Cb): located in, IEA; ISM PMID:17628275
- Cpr47Ea (Cuticular protein 47Ea): located in, IEA; ISM PMID:17628275
- Cpr60D (Cuticular protein 60D): located in, IEA; ISM PMID:17628275
- Cpr78E (Cuticular protein 78E): located in, IEA; ISM PMID:17628275
- CG34461 (uncharacterized protein): located in, IEA; ISM PMID:17628275
- Cpr67Fb (Cuticular protein 67Fb): located in, IEA; ISM PMID:17628275
- Vajk1 (Vajk1): is active in, IBA | located in, IDA PMID:28633893
- Cpr65Eb (Cuticular protein 65Eb): located in, IEA; ISM PMID:17628275
- Cpr65Au (Cuticular protein 65Au): located in, IEA; ISM PMID:17628275
- Cpr65Av (Cuticular protein 65Av): located in, IEA; ISM PMID:17628275
- Ccp84Ag (Ccp84Ag): located in, IEA; ISM PMID:17628275
- l(3)mbn (lethal (3) malignant blood neoplasm): located in, IEA; ISM PMID:17628275
- Cpr100A (Cuticular protein 100A): located in, IEA; ISM PMID:17628275
- Cpr92A (Cuticular protein 92A): located in, IEA; ISM PMID:17628275
- Cpr47Ee (Cuticular protein 47Ee): located in, IEA; ISM PMID:17628275
- Cpr23B (Cuticular protein 23B): located in, IEA; ISM PMID:17628275
- Ccp84Af (Ccp84Af): located in, IEA; ISM PMID:17628275
- Acp65Aa (Adult cuticle protein 65Aa): located in, IEA; ISM PMID:17628275
- serp (serpentine): located in, IDA PMID:16431371; IDA PMID:22544743; IDA PMID:25737451
- Lcp65Ag3 (Larval cuticle protein): located in, IEA; ISM PMID:17628275
- Cpr97Ea (Cuticular protein 97Ea): located in, IEA; ISM PMID:17628275
- Lcp65Ad (Lcp65Ad): located in, IEA; ISM PMID:17628275
- Ccp84Ac (Ccp84Ac): located in, IEA; ISM PMID:17628275
- yellow-f2 (yellow-f2): located in, TAS PMID:12164780
- Cpr72Ea (Cuticular protein 72Ea): located in, IEA; ISM PMID:17628275
- Cpr11A (Cuticular protein 11A): located in, IEA; ISM PMID:17628275
- Gasp (gasp): located in, IDA PMID:23826295
- Cpr49Ac (Cuticular protein 49Ac): located in, IEA; ISM PMID:17628275
- Cpr78Cc (Cuticular protein 78Cc): located in, IEA; ISM PMID:17628275
- Peritrophin-15b (Peritrophin-15b): located in, ISS PMID:11278497
- Eig71Ee (Ecdysone-induced gene 71Ee): located in, IDA PMID:15544943
- obst-A (obstructor-A): located in, IDA PMID:22544743; IDA PMID:23826295; IDA PMID:25737451
- Cpr65Ax2 (Cuticular protein 65Ax2): located in, IEA; ISM PMID:17628275
- Cpr11B (Cuticular protein 11B): located in, IEA; ISM PMID:17628275
- Ccp84Ad (Ccp84Ad): located in, IEA; ISM PMID:17628275
- Vajk4 (Vajk4): is active in, IBA | located in, IDA PMID:28633893
- CG13670 (uncharacterized protein): located in, IEA; ISM PMID:17628275
- Lcp65Ag2 (Lcp65Ag2): located in, IEA; ISM PMID:17628275
- Cpr57A (Cuticular protein 57A): located in, IEA; ISM PMID:17628275
- Cpr50Cb (Cuticular protein 50Cb): located in, IEA; ISM PMID:17628275
- Cpr47Eb (Cuticular protein 47Eb): located in, IEA; ISM PMID:17628275
- Ccp84Aa (Ccp84Aa): located in, IEA; ISM PMID:17628275
- Lcp65Ag1 (Lcp65Ag1): located in, IEA; ISM PMID:17628275
- TwdlJ (TweedleJ): is active in, IBA | located in, IDA PMID:17075064
- Cpr62Bc (Cuticular protein 62Bc): located in, IEA; ISM PMID:17628275
- Cpr30F (Cuticular protein 30F): located in, IEA; ISM PMID:17628275
- Cpr49Af (Cuticular protein 49Af): located in, IEA; ISM PMID:17628275
- Cpr64Ac (Cuticular protein 64Ac): located in, IEA; ISM PMID:17628275
- Cpr30B (Cuticular protein 30B): located in, IEA; ISM PMID:17628275
- Lcp65Ae (Lcp65Ae): located in, IEA; ISM PMID:17628275
- Cpr65Ax1 (Cuticular protein 65Ax1): located in, IEA; ISM PMID:17628275
- Cpr76Bd (Cuticular protein 76Bd): located in, IEA; ISM PMID:17628275
- Cpr72Eb (Cuticular protein 72Eb): located in, IEA; ISM PMID:17628275
- yellow-f (yellow-f): located in, IC PMID:34388859
- Cpr76Bc (Cuticular protein 76Bc): located in, IEA; ISM PMID:17628275
- Lcp65Ab2 (Lcp65Ab2): located in, IDA PMID:101231; IDA PMID:9654737; IEA

Genes annotated directly: located in, ISS (9):
- CG2150 (uncharacterized protein)
- CG32564 (uncharacterized protein)
- obst-B (obstructor-B)
- obst-F (obstructor-F)
- obst-G (obstructor-G)
- obst-H (obstructor-H)
- obst-I (obstructor-I)
- obst-J (obstructor-J)
- stw (straw)

Genes annotated directly: located in, IEA (9):
CG1136, CG13022, CG15515, CG15754, CG15756, CG42367, CG8927, Crys, frm

Genes annotated directly: is active in, IBA (22):
TwdlP, TwdlL, TwdlB, TwdlQ, TwdlC, TwdlE, TwdlK, TwdlR, TwdlM, TwdlT, TwdlV, TwdlS, TwdlW, Tb, TwdlG, TwdlO, TwdlZ, TwdlN, Twdlbeta, TwdlY, Twdlalpha, TwdlX

GO term: chitin-based extracellular matrix
Any constituent part of a chitin-based noncellular, hardened, or membranous extracellular matrix secreted from the apical surface of an epithelial sheet.
Identifier: GO:0062129
Synonyms: chitin-based ECM
Parent terms: is a specialized extracellular matrix
